Organism: Mus musculus
Source: Alliance of Genome Resources disease annotations
Evidence codes: IEA electronic annotation

Associated genes (3):
- Il6 (interleukin 6): marker via orthology, IEA based on IL6 (Hsa)
- Vegfa (vascular endothelial growth factor A): marker via orthology, IEA based on VEGFA (Hsa)
- Fmod (fibromodulin): marker via orthology, IEA based on FMOD (Hsa)

Disease: gingivitis
Inflammation of gum tissue (GINGIVA) without loss of connective tissue.
Identifier: DOID:3087
Synonyms: acute gingivitis; chronic gingivitis; Gingivitides
Parent terms: is a gingival disease
